PMC7465272 F1
Homo sapiens, Enrichr library PFOCR Pathways 2023

Study: PMC7465272
Set type: genes read from a pathway figure of a published paper
Resource: https://pfocr.wikipathways.org/

Genes (18):
MTOR, EGFR, LIF, SRC, EPO, NOX4, CD4, BCL2, GRB2, BAX, IL3RA, SOCS2, ADAM17, SOCS3, CS, MCL1, MYC, SOCS1
